ZDHHC21 (Homo sapiens): relations recorded in curated interaction databases

ZDHHC21 interacts with ADGRE5 (IntAct/BioGRID) [PMID 28514442, 33961781]; AQP6 (IntAct/BioGRID) [PMID 32296183]; C3AR1 (IntAct/BioGRID) [PMID 28514442, 33961781]; CCL1 (IntAct) [PMID 33179750]; CCNF (BioGRID) [PMID 36114006]; CHODL (IntAct/BioGRID) [PMID 32296183]; CHRNA4 (BioGRID) [PMID 33961781]; CREB3 (IntAct/BioGRID) [PMID 21516116]; DPEP1 (IntAct/BioGRID) [PMID 28514442]; ELOVL4 (IntAct/BioGRID) [PMID 32296183]; ERGIC3 (IntAct/BioGRID) [PMID 32296183]; ESR1 (BioGRID) [PMID 22031296]; FAM210B (IntAct/BioGRID) [PMID 32296183]; LRRC55 (BioGRID) [PMID 33961781]; MTERF3 (IntAct/BioGRID) [PMID 32296183]; MUC1 (IntAct/BioGRID) [PMID 32296183]; PGRMC2 (IntAct/BioGRID) [PMID 32296183]; RNASEK (IntAct/BioGRID) [PMID 32296183]; SLC22A4 (BioGRID) [PMID 33961781]; SLC22A9 (IntAct/BioGRID) [PMID 28514442, 33961781]; SLC7A1 (IntAct/BioGRID) [PMID 28514442]; SPRYD4 (BioGRID) [PMID 33961781]; TMEM167B (IntAct/BioGRID) [PMID 32296183]; TRIM59 (IntAct/BioGRID) [PMID 32296183]; TSPAN5 (IntAct/BioGRID) [PMID 28514442].
ZDHHC21 interacts with URM1 (BioGRID) [PMID 33961781].